Organism: Homo sapiens
Source: DisGeNET, all sources
Class: Finding

Score 0.1 to 0.3 (10):
- CLCNKA (chloride voltage-gated channel Ka)
- CLCNKB (chloride voltage-gated channel Kb)
- KCNJ1 (potassium inwardly rectifying channel subfamily J member 1)
- RET (ret proto-oncogene)
- SLC12A1 (solute carrier family 12 member 1)
- BSND (barttin CLCNK type accessory subunit beta)
- ITGA8 (integrin subunit alpha 8)
- MAGED2 (MAGE family member D2)
- FGF20 (fibroblast growth factor 20)
- GREB1L (GREB1 like retinoic acid receptor coactivator)

Disease: Fetal polyuria
UMLS: C1865279
